Organism: Homo sapiens
Source: Probes & Drugs

Targets (13):
- MPI (mannose phosphate isomerase): biochemical pActivity 5.31
- PHKA2 (phosphorylase kinase regulatory subunit alpha 2): biochemical pActivity 4.5
- FBXO3 (F-box protein 3): biochemical pActivity 4.75
- NPSR1 (neuropeptide S receptor 1): biochemical pActivity 4.6
- FFP: biochemical pActivity 6.1
- EP300 (EP300 lysine acetyltransferase): biochemical pActivity 5.75
- RTT109: biochemical pActivity 5.57
- HPGD (15-hydroxyprostaglandin dehydrogenase): biochemical pActivity 5.65
- ALDH1A1 (aldehyde dehydrogenase 1 family member A1): biochemical pActivity 5.15
- AMPC: biochemical pActivity 5.35
- ALOX12 (arachidonate 12-lipoxygenase, 12S type): biochemical pActivity 4.4
- KAT2A (lysine acetyltransferase 2A): biochemical pActivity 5.28
- KMT2A (lysine methyltransferase 2A): biochemical pActivity 4.9

Compound: PD148221
